# hsa-miR-3688-5p

Organism: Homo sapiens
Source: Harmonizome dataset TargetScan Predicted Nonconserved microRNA Targets
Set type: microRNA
Association: target gene-microRNA associations predicted using nonconserved miRNA seed sequences
Measurement: association by computational motif search

Genes (384):
PLPP1, CSPP1, FAM228A, TMEM41A, EFL1, HSD11B2, ZNF697, VEGFC, NAA50, DNAH14, EFHC2, METAP2, GLRX5, MYSM1, LOC100130705, STXBP3, TEX22, PTPN4, TIAL1, DPYD, CLDN10, NETO1, ZNF573, RPL36A, TSN,
CACNA2D3, MATN2, SHISA4, COL4A1, ZIC5, SDC2, AGT, IGF1R, LRRC8B, CCDC126, ENOSF1, TNFRSF11B, PABIR2, SBSPON, PPP1R7, RGS17, FERMT2, RPL32, HNRNPAB, RERG, ARHGEF7, NFX1, KCNIP4, PPFIBP1, ENPP2,
CARINH, RNF19A, NEDD4, LPAR1, ARMC1, NFYC, CPT1C, GAPT, SPACA1, LAPTM4A, UFL1, IL40, RAD18, GDE1, ODF2L, PRM1, LYPD1, NOXRED1, GRK3, SEC22B, BNIP5, SRRM1, GNA14, DMXL2, HABP4,
TENT5B, FAM81A, GFRA1, CCR10, ZBTB35, SPRY4, SFXN4, PRDM10, AEBP2, EIF3C, SMPD4, COL4A2, EIF3CL, DDHD2, LRRN4, PCDHGB3, PDE4DIP, VPS18, SYNGR3, PHPT1, CRP, PCDHGA12, PCDHGA10, CHN2, PCDHGB4,
SHISA3, UPRT, PCDHGB6, PCDHGB7, PCDHGB1, PCDHGB2, ADCK1, CEP41, PCDHGA11, PCDHGB5, DHX29, HNF1B, RWDD2B, PCDHGA4, PCDHGA5, PCDHGA8, PLN, PIP, HACE1, PCDHGA2, PCDHGA6, PCDHGA3, PCDHGC3, PCDHGA7, PCDHGC4,
ANKRD20A2P, ANKRD20A1, ULK4, PCDHGC5, PCDHGA9, FBN3, LRFN5, ANKRD20A4P, RAB3GAP1, PCDHGA1, PDP1, LRRC3, LIMD1, DGKH, RNF182, NFATC1, RAB28, ZXDC, BLMH, ST3GAL3, RLN1, ZSCAN2, HSD17B3, TLE4, FBXO2,
TBC1D5, FIBIN, MME, SSTR2, SMARCC1, CYP19A1, COX7A2, CAMSAP2, SACK1A, APOBEC2, EIF2S3, CRPPA, ZNF230, PPBP, DOCK3, PDP2, LSM8, TRMT11, MED19, GPR34, SNRPD1, PFKFB2, TOR1B, SERP1, SPRED2,
PRKRIP1, PARPBP, STIMATE, CETN2, AMMECR1L, WDR5, CD9, IDE, ANKRD20A3P, XAF1, SOCS4, MTHFD2L, APIP, CEP57, GPR83, FKBP9, CTSS, F2RL1, NDFIP2, RAB31, GINM1, IFIT5, UBR7, TKFC, PEX14,
CNOT6L, LOXL4, FGF4, PRR23A, IAH1, ITGA2, IKBKB, HECA, TLR5, TIPRL, FAM117B, AGXT2, THAP6, CHCHD4, FABP2, MGAT1, SCML1, DHX9, GATAD2A, PRLR, XKR9, KREMEN1, CERT1, SIGLEC1, PDE1C,
PHAF1, SLC30A5, SNPH, NID1, RABIF, PATE3, FGFR1OP2, SIRPA, DCDC2, ZXDB, ISCA2, STRIP2, EIF1, GTF2H5, WDR33, GDAP2, ITGB2, GATA3, TTL, RESF1, CLDN1, CR1, NUDT21, ZNF354C, IFT57,
LSM5, RFPL1, PTPN9, DCTN4, DCTN5, TXNDC16, RAPGEF4, TM2D1, CFAP410, RFPL2, DRP2, CUL4B, HGH1, IFNL2, BBS7, MRPL30, STOX1, IDH1, UBE3A, GRIK5, UAP1, ARF6, FCGR2C, ADAM11, RASGRP3,
HEYL, PRND, DET1, OLIG2, RDH12, OTUD1, MYLK3, MKI67, ULK1, PRR14L, SRPK1, SNRNP48, TMEM65, AIMP1, RASSF10, SCD5, RFPL3, SPAG11B, GFOD2, MSL2, MICAL1, RAP1B, OTUD5, RGS5, MYO5B,
TMTC2, SLC4A1, RBM25, TLR8, HYLS1, FIGNL2, CCL21, EFCAB14, FGF12, HPGD, GYS2, FEM1C, FUT3, ZNF260, ASPN, WDR82, RHOJ, SBF2, CENPE, FANCA, SARM1, PLIN1, NPHS2, SSR2, EHBP1,
MITF, PARD3, KPNB1, MAMLD1, FANCI, MRPS11, PPM1D, RCN1, BMP3, RUNDC1, TSC22D2, KLHL14, ATP9A, RC3H1, KBTBD13, SPDYE1, SPDYE3, CALU, TCF19, NHLH1, TUT7, NLE1, MS4A15, INSIG1, PER3,
KBTBD8, TCEAL7, SCARB2, SHROOM2, WWP2, NRXN1, IL24, USP54, UBA3, PSMF1, LYPD6, SLC6A8, GRHL2, ZNF648, MYOZ2, GIN1, PWWP2A, POT1, APBA2, ACOT2, BCL6B, C18orf63, SEC16A, CYP27A1, SH3GLB1,
RPF1, METTL4, C2CD4C, PACSIN1, CBFB, EEF1AKMT3, MKRN2, ZNF483, FUT5

Link: http://www.targetscan.org/cgi-bin/targetscan/vert_70/targetscan.cgi?mirg=hsa-miR-3688-5p
